Organism: Homo sapiens
Source: Harmonizome dataset GO Molecular Function Annotations 2023
Set type: molecular function
Association: gene-molecular function associations from curated gene annotations
Measurement: association by literature curation

Genes (8):
- ABCC4 (ATP binding cassette subfamily C member 4 (PEL blood group))
- ABCG2 (ATP binding cassette subfamily G member 2 (JR blood group))
- SLC17A3 (solute carrier family 17 member 3)
- SLC17A4 (solute carrier family 17 member 4)
- SLC22A12 (solute carrier family 22 member 12)
- SLC22A13 (solute carrier family 22 member 13)
- SLC2A9 (solute carrier family 2 member 9)
- SLC34A1 (solute carrier family 34 member 1)

Gene set: urate transmembrane transporter activity
Catalysis of the transfer of urate from one side of the membrane to the other. Urate is the anion of uric acid, 2,6,8-trioxypurine, the end product of purine metabolism in certain mammals and the main excretory product in uricotelic animals. (Gene Ontology, GO_0015143)
Link: http://amigo.geneontology.org/amigo/term/GO:0015143
